Gene set: mRNA cleavage and polyadenylation specificity factor complex (GO:0005847)
Species: Drosophila melanogaster
Database: FlyEnrichr library GO Cellular Component 2018
Set type: genes annotated to a Gene Ontology cellular component

Genes (10):
Fip1, IntS9, Ssu72, Clp, Cpsf160, Cpsf100, CstF64, IntS11, Cpsf73, Sym
